# Wnt-tcf signaling pathway core components (WNT-TCFC)

Organism: Drosophila melanogaster
Source: FlyBase signaling pathways

Members (11):
arm, arr, dsh, fz, fz2, lgs, pan, pygo, wg, Wnt2, Wnt6

Identifier: FBgg0000890
Parent terms: subgroup of Wnt-tcf signaling pathway (WNT-TCF)
